Phenotype: chemical compound excretion: decreased (N-ribosylnicotinamide)
Species: Saccharomyces cerevisiae S288C
Database: Saccharomyces Genome Database phenotype annotations
Parent terms: is a chemical compound excretion: decreased

Genes whose perturbation gives this phenotype (8):
- HST1 (histone deacetylase HST1): null, classical genetics PMID:21349851
- NMA1 (nicotinamide-nucleotide adenylyltransferase NMA1): null, classical genetics PMID:21349851; null, classical genetics, reduction in nicotinamide riboside (NR) release relative to wt, assayed using a NR-specific cross-fe PMID:41999890
- NPT1 (nicotinate phosphoribosyltransferase): null, classical genetics PMID:21349851; null, classical genetics, reduction in nicotinamide riboside (NR) release relative to wt, assayed using a NR-specific cross-fe PMID:41999890
- PHM8 (bifunctional nucleotidase/lysophosphatidic acid phosphatase): null, classical genetics, slight reduction in nicotinamide riboside (NR) release relative to wt, assayed using a NR-specific c PMID:41999890
- PHO2 (Pho2p): null, classical genetics PMID:21349851
- PHO4 (phosphate-sensing transcription factor PHO4): null, classical genetics PMID:21349851; null, classical genetics, reduction in nicotinamide riboside (NR) release relative to wt, assayed using a NR-specific cross-fe PMID:41999890
- PHO81 (Pho81p): null, classical genetics PMID:21349851
- POF1 (nicotinamide-nucleotide adenylyltransferase): overexpression, classical genetics, slight reduction in nicotinamide riboside (NR) release relative to wt, assayed using a NR-specific c PMID:41999890
